Abnormality of the peritoneum
Homo sapiens, DisGeNET, all sources

UMLS: C4025698
Class: Anatomical Abnormality

Score 0.1 to 0.3 (9):
- BCL2 (BCL2 apoptosis regulator)
- BCL6 (BCL6 transcription repressor)
- EWSR1 (EWS RNA binding protein 1)
- HLA-DRB1 (major histocompatibility complex, class II, DR beta 1)
- IGH (immunoglobulin heavy locus)
- NAB2 (NGFI-A binding protein 2)
- STAT6 (signal transducer and activator of transcription 6)
- WT1 (WT1 transcription factor)
- ELP1 (elongator acetyltransferase complex subunit 1)
